NONMMUG041090
Mus musculus, miEAA, NPInter mature

microRNAs (6):
mmu-miR-296-5p, mmu-miR-6240, mmu-miR-5624-3p, mmu-miR-193a-3p, mmu-miR-6540-5p, mmu-miR-320-3p
